# PMC6987220-41467 2020 14312 MOESM5 ESM.xlsx-P53 Spheres-2 Names TP53

Organism: Homo sapiens
Source: Enrichr library Rummagene transcription factors
Set type: gene sets mined from supplementary tables of open-access papers
Resource: https://rummagene.com/

Genes (205):
ACVR2B, ALPL, ALYREF, ANXA4, APOBEC3B, APOBEC3D, APOBEC3F, APOBEC3G, APOBEC3H, APOC1, APOE, ASRGL1, ATOH8, ATP1A2, AVEN, B3GALT6, BCR, BEX1, BEX2, BIN1, BOC, BTBD17, CA4, CAD, CASP6,
CCDC80, CCND1, CCND2, CD200, CD83, CDH2, CDH24, CDH7, CDV3, CENPA, CERCAM, CFAP95, CFLAR, CIB2, CITED4, CLPTM1L, CNTFR, COL2A1, CPNE2, CRABP2, CSNK1G2, CSRNP3, CXXC5, DCLK1, DES,
DGKZ, DIPK1B, DNAJC21, DNMT3B, DRAXIN, E2F5, EN1, ENTR1, EVA1B, FAM110D, FBLN1, FBRSL1, FGF19, FGFR1, FKBP1B, FLVCR1, FN1, FNDC4, FRAT2, FST, FZD3, GALNT2, GBX2, GDF3, GJA1,
GLI2, GNG4, GYPC, HEBP1, HES1, HOXA1, HOXD1, HS6ST1, ID1, ID2, ID3, IFI27, IFI27L1, IFI27L2, IGSF8, IQGAP2, IRX3, ITGA6, JARID2, KCNH2, KCNQ2, KIAA2013, KIF26A, LAMC1, LGI1,
LHFPL6, LIN28A, LINGO1, LPCAT1, LRRC8A, MAP2K2, MAPK12, MCUB, MDFI, MEOX2, MKNK2, MPPED2, MT1X, MT2A, MTA3, MUTYH, MXD4, MXRA8, NEFM, NPC2, NQO2, NR2F6, NR6A1, NRP2, OLFML3,
PAWR, PBX1, PCSK1, PDPN, PEA15, PEG10, PIK3R3, PIPOX, PKP4, PLAAT3, PLEKHA5, PPP1R17, PRTG, PYCARD, RASGRP2, RBMS1, RBPMS, RCOR2, REEP6, RFLNA, RGS20, RHBDL3, RHOB, RHOU, RNF187,
ROGDI, RPRM, SAP30, SCGB3A2, SDC3, SEMA6A, SERPING1, SFRP2, SH3BP4, SHISA5, SKAP2, SLC25A1, SLC2A1, SLC2A14, SLC2A3, SLC7A8, SMCO4, SNCA, SOX12, SOX13, SP5, SPINDOC, SPRY1, SPRY2, SSBP3,
STMN3, STRA6, SULT1A1, SULT1A2, SULT1A3, SULT1A4, TCN2, TET1, TIMP4, TRIM71, TUBB2A, UBALD2, UBE2Q1, UGP2, UNC13A, USP18, USP41P, USP44, UXS1, VASH2, WFIKKN1, YPEL3, ZFP36L1, ZIC3, ZMIZ1,
ZMYND19, ZNF423, ZNF703, ZNF787, ZNRF1

Study: PMC6987220
